Trauma Symptoms
Homo sapiens, Harmonizome dataset DisGeNET Gene-Phenotype Associations

Link: https://www.disgenet.org/browser/0/1/0/C4696948
Set type: phenotype
Association: gene-phenotype associations curated from genetic association studies
Measurement: genetic association by data aggregation from genome-wide association and other genetic association studies

Genes (8):
MPZ NR0B1 PMP22 POMC SLC12A3 TAC1 TESC TSC1
